GO term: atrial cardiac muscle tissue development
Species: Rattus norvegicus
Database: Gene Ontology annotations
Description: The process whose specific outcome is the progression of cardiac muscle of the atrium over time, from its formation to the mature structure.
Identifier: GO:0003228
Synonyms: atrial myocardium development
Parent terms: is a cardiac muscle tissue development
Child terms with annotated genes: sinoatrial node development (9); atrial cardiac muscle tissue morphogenesis (9)
Aspect: biological process
Evidence codes: ISO sequence orthology

Genes annotated directly (4):
- Nkx2-5 (NK2 homeobox 5): involved in, ISO
- Ednra (endothelin receptor type A): involved in, ISO
- Trex1 (three prime repair exonuclease 1): acts upstream of or within, ISO
- Zic3 (Zic family zinc finger 3): involved in, ISO

Further genes annotated to more specific terms (18):
- Myh6 (myosin heavy chain 6)
- Tnnt2 (troponin T2, cardiac type)
- Tbx5 (T-box transcription factor 5)
- Bmp10 (bone morphogenetic protein 10)
- Pitx2 (paired-like homeodomain 2)
- Isl1 (ISL LIM homeobox 1)
- Asz1 (ankyrin repeat, SAM and basic leucine zipper domain containing 1)
- Popdc1 (popeye domain cAMP effector 1)
- Tbx18 (T-box transcription factor 18)
- Prox1 (prospero homeobox 1)
- Popdc2 (popeye domain cAMP effector 2)
- Mesp1 (mesoderm posterior bHLH transcription factor 1)
- Tbx3 (T-box transcription factor 3)
- Eng (endoglin)
- Nog (noggin)
- Shox2 (SHOX homeobox 2)
- Wnt2 (Wnt family member 2)
- Gata6 (GATA binding protein 6)
